Gene list: pml body
Species: Homo sapiens
Database: Harmonizome dataset COMPARTMENTS Text-mining Protein Localization Evidence Scores
Description: A class of nuclear body; they react against SP100 auto-antibodies (PML, promyelocytic leukemia); cells typically contain 10-30 PML bodies per nucleus; alterations in the localization of PML bodies occurs after viral infection. (Gene Ontology, GO_0016605)
Set type: cellular component
Association: protein-cellular component associations from automated text-mining of biomedical literature
Measurement: association by text-mining

Genes (218):
PML, SP100, DAXX, ATRX, RARA, SUMO2, SUMO3, TP53, RNF4, USP7, CALCOCO2, TOPORS, HIPK2, ZBTB16, CREBBP, SP140, ARID3A, ASF1A, SENP1, MORC3, ISG20, TERF1, MRE11, PRKN, MDM2,
SUMO1, TRIM27, TDP2, CASP8AP2, RCOR1, PIAS4, BRCA1, RNF38, SP110, IFNA1, COIL, ZMYM6, FAM50A, SRSF2, UBOX5, RANGAP1, RAD50, AIRE, PIAS3, CCND3, MLIP, BACH2, RAD51, RPL34, BARD1,
NSMCE2, TRIM28, PDAP1, NSFL1C, MX1, DAP, LUZP4, BBOX1, H2AX, WRN, BCL6, ZCCHC12, JRK, TMBIM4, ZMYM4, HDAC9, REXO4, HIPK1, ZBED1, N4BP1, STAT2, PFAS, MZF1, SKOR1, PIAS1,
TPD52L2, HDAC1, HIPK3, ANKRD12, CDK4, GEMIN4, DAPK3, ATF7IP, PGM3, SENP7, SSBP2, FBXW5, BCKDHB, TAF1A, YTHDC1, ZMYM3, PIAS2, ZKSCAN7, UBE2H, KLHL20, HIC2, NFYC, TRIM16, HMBOX1, RB1,
XPO1, NR3C1, ATM, TPD52L1, SAP30L, ZNF24, ELF4, RSU1, NPRL3, BLM, SPTBN4, ZBTB14, RAD9A, SATB1, SOX13, EIF4E, TERT, ATXN3, HDAC7, NBN, CLOCK, RAB9A, MAF, ZFHX3, RNF168,
THAP1, HNRNPU, APBB1, CHFR, IFI16, CAPN5, JPT2, RLIM, WBP11, LBX1, SMC5, KAT6A, CBX5, SETDB1, H3-3B, H3-3A, CDC34, CDKN2A, ATXN7, SENP6, KDM1A, RANBP2, ATXN1, CENPC, LGALS2,
SKI, RPAIN, DNAJA2, SIAH1, UBE2M, H3C11, H3C12, H3C4, H3C7, H3C2, H3C8, TNPO2, TAX1BP1, KAT5, SPIN1, AKAP8L, EIF3K, ZNF331, RAD51D, MAP2K4, ABCA7, RNF31, RAD17, HES6, PPIB,
LMNA, MUS81, KHDRBS1, NCOA2, SMARCA2, CBX8, TOP1, DEAF1, RGS12, USP2, MDM4, CIAPIN1, RBX1, STAT1, LBR, UBE2L3, RGPD3, H3C6, H3C3, H3C10, HIC1, PRKCD, CRADD, TADA3, DHX9,
JUN, CDKN1A, UBE3A, SENP3, RGPD1, CUL3, MARS1, BCOR, CDK2, PQBP1, SMARCA4, CCNG2, IFNB1, RBM14, IRF1, H3C1, UBP1, MSL3
